Organism: Homo sapiens
Source: ChEA3, ARCHS4 co-expression library
Content: the 300 genes whose expression follows the factor's most closely across public RNA-seq samples

Co-expressed genes (300):
FLI1, H2AC6, MBNL1, GRAP2, HSFY4P, GP1BA, CD226, TUBB1, MAX, LYL1, AQP10, NCAPGP1, RUFY1, ERAP2, ACRBP, ESAM, ERG, PTCRA, GP9, LIMS1, GIMAP6, ATP6V0CP3, CXCR2P1, GP6, PABPC1P12,
WIPF1, LY6G6F, RAB27B, NAT8B, RAB37, CAVIN2, TAS2R19, RGS18, NFE2, DDX11L2, KIF2A, P2RX1, SLFN14, GMPR, EGFL7, CCND3, RRM2P3, RABGAP1L, GFI1B, IKZF1, E2F6P4, PTGS1, BTK, ITGB3, MMD,
ICAM2, NCOA4, PTP4A2P2, CABP5, NT5M, SELP, FERMT3, TPST2, PTPN18, ALOX12, SCGB1C2, BMP6, DDX11L9, SCGB1C1, RASA3, INKA1, ITGA2B, MFAP3L, H3C10, CLEC1B, PRKAR2B, LDLRAP1, LGALS12, PEAR1, TREML1,
NR1D2, CFAP161, SIGLEC27P, HACD4, IL7R, CNST, DAPP1, LRBA, RGS10, DDX11L10, OR1L6, TNFSF4, PPBPP2, OR2W3, ETS1, XK, NCK2, TRIM58, SUSD1, GJA9, ZNF185, CTDSPL, MAPK14, KIF28P, TUBA8,
PPBP, MAP3K7CL, NT5C3A, BEND2, SNAP23, RCSD1, MAP3K3, RASGRP2, TRAJ4, ARHGAP6, ELF1, PCGF5, NLRC3, FAM78A, TMEM140, TAL1, PDE7A, WRNIP1, HHEX, LY6G6E, GVINP1, CMTM5, IQGAP2, SH3BGRL2, HERC1,
OR1L4, ELOVL7, ANO6, PF4V1, DDX11L1, H2BC21, PBXIP1, UNC13D, CARD8, TSPAN33, GPR55, MFNG, SLC7A6OS, ITGA4, WASHC4, SEPTIN6, LY6G6D, SMIM5, RSU1, METTL21C, MARCHF2, TRIM40, TLN1, FAXDC2, DYTN,
TMEM40, MSN, SELL, TAGLN2, GOPC, ARHGAP45, SNTB1, DDX11L16, FAM117A, MTPN, MPP1, PF4, KCTD20, GLYATL1P1, CMPK1, GSTA6P, ARRB1, WHAMMP2, EMB, CETP, DOCK2, RAB32, UBA7, F13A1, GP1BB,
TMEM204, ENKUR, GP5, P2RY1, LAT, DOCK8, GATA1, LMO2, MFSD2B, GIPC3, LNPEP, PIK3CG, TPT1, DCK, PECAM1, STAT5B, MIR1199, BIN2, UXS1, H4C8, RPS6, VCL, IL16, R3HDM4, GGTA1P,
TXNIP, FYB1, EFHC2, GIMAP5, TGFB1, MINDY1, FRMD3, MYCT1, ATP2A3, GRK6, CYYR1, GIMAP8, GNG11, PLA2G12A, SKAP2, ZBTB34, SLA2, PIP4P2, EGF, PROSER2, CARD19, GTF2A1, MAP3K5, CCDC88C, TCF7,
TMEM91, LIMD2, RBM38, PSTPIP2, TMC8, MLH3, SPX, MEPCE, TESPA1, RAC2, LCP2, EPB41, OR5M12P, SIAH2, USP20, CYTIP, HEXIM2, S1PR4, STT3B, AKNA, ARHGDIB, GRK2, CD37, TSPAN32, ARHGEF6,
SPN, P2RY8, SMOX, FAM110A, KDM7A, GIMAP1-GIMAP5, KCNA3, OR9A2, PLEKHO1, EIF2AK1, NCBP2L, ADIPOR1, ARPC1B, MYZAP, DOCK11, HLA-E, FXYD5, RPS3A, RASAL3, ARHGAP30, ESYT1, BANK1, MOB3C, GPSM3, CDKN2D,
GIMAP4, SPDYC, DEFT1P2, RPL23AP7, PPP1R18, RXRB, HCLS1, TRANK1, SNRK, PRKCB, GCOM1, MIGA2, UBL4A, THEM5, BTN3A3, PTPRC, SH3BGRL, RPL3, SLC35D3, CCDC175, OR2B6, KLHL6, PITPNM2, MPL, LPAR5

Transcription factor: ZNF792 (zinc finger protein 792)
